Organism: Rattus norvegicus
Source: SMPDB, Enrichment Map gene sets
Note: members projected from human orthologs

Genes (26):
Hmgcs2 Bckdha Dld Bcat1 Acat1 Echs1 Abat Mccc1 Aldh2 Oxct1 Aox1 Acads Mccc2 Aldh6a1 Acadm Ivd Hmgcl Dbt Pccb Hibadh Hsd17b10 Acaa2 Bckdhb Auh Acadsb
Hibch

Pathway: 3-Methylcrotonyl-CoA Carboxylase Deficiency Type I
Identifier: SMP0000237
